Gene set: bile duct disease
Species: Homo sapiens
Database: Harmonizome dataset DISEASES Curated Gene-Disease Association Evidence Scores
Set type: disease
Association: gene-disease associations by integrating evidence from manual literature curation
Measurement: association by literature curation

Genes (8):
- ABCB11 (ATP binding cassette subfamily B member 11)
- ABCB4 (ATP binding cassette subfamily B member 4)
- AKR1D1 (aldo-keto reductase family 1 member D1)
- AMACR (alpha-methylacyl-CoA racemase)
- ATP8B1 (ATPase phospholipid transporting 8B1)
- CYP7B1 (cytochrome P450 family 7 subfamily B member 1)
- HSD3B7 (hydroxy-delta-5-steroid dehydrogenase, 3 beta- and steroid delta-isomerase 7)
- SLC25A13 (solute carrier family 25 member 13)
